Organism: Homo sapiens
Source: MSigDB 2026.2.Hs, GO cellular component

Members (33):
ABCA4, CNGA3, CNGB3, GNAT1, GNAT2, GNB1, GNB5, GNGT1, GRK1, GRK4, GRK7, GUCA1A, GUCA1ANB-GUCA1A, GUCA1B, GUCA1C, GUCY2D, GUCY2F, OPN1LW, OPN1MW, OPN1MW2, OPN1MW3, OPN1SW, OPN4, PCDHB13, PDE6A,
PDE6B, PDE6C, PDE6G, PDE6H, RGS9, RGS9BP, RHO, SPTBN5

Set: GOCC_PHOTORECEPTOR_DISC_MEMBRANE
photoreceptor disc membrane
Exact source: GO:0097381
